ADPRHL2
Homo sapiens, miEAA, NPInter mature

microRNAs (21):
hsa-miR-548a-3p, hsa-miR-652-3p, hsa-miR-548x-3p, hsa-miR-92a-1-5p, hsa-miR-449b-3p, hsa-miR-452-3p, hsa-miR-548e-3p, hsa-miR-617, hsa-miR-192-3p, hsa-miR-199b-3p, hsa-miR-130b-3p, hsa-miR-1229-3p, hsa-miR-32-3p, hsa-miR-593-3p, hsa-miR-181a-2-3p, hsa-miR-548f-3p, hsa-miR-2053, hsa-miR-215-5p, hsa-miR-380-3p, hsa-miR-548g-3p, hsa-miR-367-3p
